Organism: Homo sapiens
Source: Harmonizome dataset PFOCR Pathway Figure Associations 2023
Set type: pathway

Genes (7):
- IFNG (interferon gamma)
- IL10 (interleukin 10)
- IL1B (interleukin 1 beta)
- MYD88 (MYD88 innate immune signal transduction adaptor)
- REL (REL proto-oncogene, NF-kB subunit)
- RNASEL (ribonuclease L)
- TNF (tumor necrosis factor)

Gene list: PMC3110186__F5
Unraveling Molecular Signatures of Immunostimulatory Adjuvants in the Female Genital Tract through Systems Biology. (Pathway Figure Optical Character Recognition, )
Study: PMC3110186
Link: https://pfocr.wikipathways.org/figures/PMC3110186__F5.html
